negative regulation of apoptotic DNA fragmentation (GO:1902511)
Homo sapiens, miEAA, GO Annotations indirect mature

microRNAs (120):
- hsa-miR-372-5p
- hsa-miR-5582-3p
- hsa-miR-7107-5p
- hsa-miR-6803-5p
- hsa-miR-3689d
- hsa-miR-6860
- hsa-miR-3689a-3p
- hsa-miR-6516-5p
- hsa-miR-4447
- hsa-miR-371a-5p
- hsa-miR-616-5p
- hsa-let-7b-5p
- hsa-miR-6884-5p
- hsa-miR-6736-3p
- hsa-miR-1272
- hsa-miR-196a-5p
- hsa-miR-3188
- hsa-miR-6836-3p
- hsa-miR-1323
- hsa-miR-1273h-5p
- hsa-miR-3975
- hsa-miR-1255b-2-3p
- hsa-miR-6751-5p
- hsa-miR-6763-3p
- hsa-miR-124-3p
- hsa-miR-5693
- hsa-miR-302c-5p
- hsa-miR-4772-3p
- hsa-miR-766-3p
- hsa-miR-367-5p
- hsa-miR-6849-3p
- hsa-miR-1292-3p
- hsa-miR-4707-5p
- hsa-miR-6791-3p
- hsa-miR-6787-3p
- hsa-miR-6501-5p
- hsa-miR-5587-3p
- hsa-miR-1234-3p
- hsa-miR-939-3p
- hsa-miR-6831-5p
- hsa-miR-3613-3p
- hsa-miR-552-5p
- hsa-miR-6785-5p
- hsa-miR-6720-5p
- hsa-miR-6876-5p
- hsa-miR-6829-3p
- hsa-miR-421
- hsa-miR-6512-3p
- hsa-miR-7160-5p
- hsa-miR-6722-5p
- hsa-miR-508-5p
- hsa-miR-2276-3p
- hsa-miR-145-5p
- hsa-miR-3192-5p
- hsa-miR-612
- hsa-miR-671-3p
- hsa-miR-4472
- hsa-miR-6842-5p
- hsa-miR-891b
- hsa-miR-6804-5p
- hsa-miR-6779-5p
- hsa-miR-7110-5p
- hsa-miR-5189-5p
- hsa-miR-4476
- hsa-miR-4423-5p
- hsa-miR-216a-5p
- hsa-miR-548o-3p
- hsa-miR-4537
- hsa-miR-196b-5p
- hsa-miR-3194-3p
- hsa-miR-7106-5p
- hsa-miR-6807-5p
- hsa-miR-6851-5p
- hsa-miR-196a-3p
- hsa-miR-6778-3p
- hsa-miR-376c-3p
- hsa-miR-4284
- hsa-miR-92a-2-5p
- hsa-miR-1285-3p
- hsa-miR-6799-5p
- hsa-miR-6835-5p
- hsa-miR-149-3p
- hsa-miR-3929
- hsa-miR-455-3p
- hsa-miR-6134
- hsa-miR-4478
- hsa-miR-105-5p
- hsa-miR-3689c
- hsa-miR-7853-5p
- hsa-miR-1304-3p
- hsa-miR-7851-3p
- hsa-miR-371b-5p
- hsa-miR-665
- hsa-miR-3689b-3p
- hsa-miR-498-5p
- hsa-miR-2467-5p
- hsa-miR-589-5p
- hsa-miR-490-3p
- hsa-miR-5001-3p
- hsa-miR-373-5p
- hsa-miR-3928-3p
- hsa-miR-4533
- hsa-miR-1267
- hsa-miR-6499-3p
- hsa-miR-4428
- hsa-miR-744-3p
- hsa-miR-6780a-5p
- hsa-miR-3187-5p
- hsa-miR-3915
- hsa-miR-485-5p
- hsa-miR-34a-5p
- hsa-miR-3119
- hsa-miR-661
- hsa-miR-6752-5p
- hsa-miR-6796-3p
- hsa-miR-4728-5p
- hsa-miR-6883-5p
- hsa-miR-6890-3p
- hsa-miR-30b-3p
- hsa-miR-3927-3p
